Disease: cerebral palsy, spastic quadriplegic, 1
Species: Homo sapiens
Database: GenCC gene-disease validity submissions
Identifier: MONDO:0011329

Genes (1):
- GAD1 (glutamate decarboxylase 1): limited (autosomal recessive, Ambry Genetics)
